Organism: Homo sapiens
Source: Enrichr library GWAS Catalog 2025
Set type: genes mapped to variants associated with a trait
Resource: https://www.ebi.ac.uk/gwas

Genes (22):
- ALCAM (activated leukocyte cell adhesion molecule)
- BEST1 (bestrophin 1)
- BMERB1 (bMERB domain containing 1)
- DAGLA (diacylglycerol lipase alpha)
- FADS1 (fatty acid desaturase 1)
- FADS2 (fatty acid desaturase 2)
- FADS3 (fatty acid desaturase 3)
- FEN1 (flap structure-specific endonuclease 1)
- FTH1 (ferritin heavy chain 1)
- MARF1 (meiosis regulator and mRNA stability factor 1)
- MOGAT2 (monoacylglycerol O-acyltransferase 2)
- MYH11 (myosin heavy chain 11)
- MYRF (myelin regulatory factor)
- NTAN1 (N-terminal asparagine amidase)
- OR2B11 (olfactory receptor family 2 subfamily B member 11)
- PARN (poly(A)-specific ribonuclease)
- PDXDC1 (pyridoxal dependent decarboxylase domain containing 1)
- PRIM2 (DNA primase subunit 2)
- RAB3IL1 (RAB3A interacting protein like 1)
- RRN3 (RNA polymerase I transcription factor RRN3)
- TLR4 (toll like receptor 4)
- TMEM258 (transmembrane protein 258)

Set: PLASMA OMEGA-6 POLYUNSATURATED FATTY ACID LEVELS (DIHOMO-GAMMA-LINOLENIC ACID)
